Organism: Homo sapiens
Source: Probes & Drugs

Targets (8):
- BLM (BLM RecQ like helicase): biochemical pActivity 4.55
- KDM4E (lysine demethylase 4E): biochemical pActivity 4.6
- KMT2A (lysine methyltransferase 2A): biochemical pActivity 4.95
- LMNA (lamin A/C): biochemical pActivity 5.25
- MAPT (microtubule associated protein tau): biochemical pActivity 4.78
- MEN1 (menin 1): biochemical pActivity 4.95
- PMP22 (peripheral myelin protein 22): biochemical pActivity 4.02
- PTPN11 (protein tyrosine phosphatase non-receptor type 11): biochemical pActivity 5.35

Compound: GYKI 52895
